Organism: Homo sapiens
Source: miEAA, miRPathDB GO Biological process mature

microRNAs (37):
hsa-miR-145-5p, hsa-miR-135b-5p, hsa-miR-376c-3p, hsa-miR-182-5p, hsa-miR-4720-3p, hsa-miR-34a-5p, hsa-miR-138-5p, hsa-miR-19a-3p, hsa-miR-487a-3p, hsa-miR-22-3p, hsa-miR-200c-3p, hsa-miR-448, hsa-miR-9-5p, hsa-miR-199a-5p, hsa-miR-451a, hsa-miR-4791, hsa-miR-6836-5p, hsa-miR-135a-5p, hsa-miR-1255b-5p, hsa-miR-3677-3p, hsa-miR-29a-3p, hsa-miR-99b-3p, hsa-miR-1-3p, hsa-miR-21-5p, hsa-miR-184,
hsa-miR-200b-3p, hsa-miR-3201, hsa-miR-6132, hsa-miR-206, hsa-miR-224-5p, hsa-miR-429, hsa-miR-128-2-5p, hsa-miR-126-3p, hsa-miR-133b, hsa-miR-1255a, hsa-miR-663a, hsa-miR-128-1-5p

microRNA set: regulation of cell projection organization
